CELL CYCLE WHITFIELD
Homo sapiens, SignatureDB (Staudt laboratory)

Genes (699):
- ABCA7
- ABCC2
- ABHD10
- ACAP3
- ACD
- ACYP1
- ADAMTS1
- ADCY6
- ADH4
- AFAP1
- AGFG1
- AGK
- AGPAT3
- AHI1
- AIFM2
- AKAP13
- AKIRIN2
- AMD1
- ANKRD10
- ANKRD40
- ANLN
- ANP32B
- ANP32E
- ANTXR1
- AOC2
- AOC3
- AP3D1
- AP4B1
- APEX2
- ARGLU1
- ARHGAP11A
- ARHGAP19
- ARHGAP42
- ARHGDIB
- ARL4A
- ARL6IP1
- ARMC1
- ASF1A
- ASF1B
- ASPHD2
- ASXL1
- ATAD2
- ATF7IP
- ATL2
- ATRX
- ATXN1L
- AURKA
- AURKB
- BAG3
- BAIAP2
- BARD1
- BBS2
- BCLAF1
- BIRC2
- BIRC5
- BIVM
- BMP2
- BRCA1
- BRD7
- BRIP1
- BTBD3
- BTNL9
- BUB1
- BUB1B
- BUB3
- C11orf58
- DDIAS
- RHNO1
- BORA
- GON7
- TEDC1
- KNSTRN
- KATNBL1
- USB1
- ADM5
- LRIF1
- OSER1
- CYP4F29P
- CPLANE1
- MTURN
- ARHGEF39
- SAPCD2
- CADM1
- CADPS
- CAPN7
- CASP3
- CASP8AP2
- CBX3
- CCDC14
- CCDC90B
- SPDL1
- CCNA2
- CCNB1
- CCNB2
- CCND1
- CCNE1
- CCNE2
- CCNF
- CD24
- CDC16
- CDC20
- CDC25A
- CDC25B
- CDC25C
- CDC27
- CDC42
- CDC42EP1
- CDC42EP4
- CDC45
- CDC6
- CDC7
- CDCA3
- CDCA5
- CDCA7
- CDCA8
- CDH18
- CDK1
- CDK20
- CDK7
- CDKL5
- CDKN1B
- CDKN2AIP
- CDKN2C
- CDKN2D
- CDKN3
- CDR2
- CENPA
- CENPE
- CENPF
- CENPL
- CENPM
- CENPQ
- CEP55
- CEP57
- CEP70
- CFD
- CFLAR
- CHAF1A
- CHAF1B
- CHEK2
- CHML
- CIC
- CIITA
- CKAP2
- CKAP2L
- CKAP5
- CKS1B
- CKS2
- CLSPN
- CLSTN1
- CNIH4
- CNOT10
- CNTROB
- COL7A1
- CPNE8
- CPXM1
- CREBZF
- CRK
- CRYBA1
- CSGALNACT1
- CSH1
- CSNK1G1
- CSRP3
- CTCF
- CTNND1
- CTR9
- CTSD
- CWC15
- CXCL14
- CYB5R2
- CYP21A2
- CYTH3
- DCAF16
- DCAF6
- DCAF7
- DCTN6
- DDX11
- DEPDC1B
- DEPDC7
- DEXI
- DGCR8
- DHDDS
- DHFR
- DHX8
- DIAPH3
- DKC1
- DLGAP5
- DMTF1
- DMXL2
- DNA2
- DNAH11
- DNAJB1
- DNAJB4
- DNAJB6
- DNAJB9
- DNAJC6
- DONSON
- DR1
- DSCC1
- DSPP
- DUSP4
- DYNLL1
- DZIP3
- E2F2
- E2F5
- E2F8
- EBI3
- ECT2
- EFHC1
- EIF4E
- EIF4G2
- ELN
- ELP3
- ADGRE2
- ENOSF1
- ENTPD5
- ERN2
- ESCO2
- EXO1
- FABP1
- FADD
- OTULIN
- FAM110A
- FAM111B
- PABIR1
- SLF2
- ENTREP3
- PIMREG
- SACK1D
- FAN1
- FANCA
- FANCD2
- FANCG
- FANCI
- FBXL13
- FBXL20
- FEM1B
- FEN1
- FKBP1A
- FLAD1
- FLJ36840
- FN1
- FOXE1
- FOXM1
- FRZB
- FXR1
- FYN
- FZR1
- G2E3
- GADD45A
- GAS1
- GAS2L3
- GAS6
- GATA2
- GCLM
- GDF15
- GINS2
- GINS3
- GMNN
- GNB1
- GOLGA7
- GOLGA8A
- GOLT1B
- GPNMB
- ADGRG6
- GPSM2
- GRK6
- GRPEL1
- GTSE1
- H1-0
- H2AX
- HAUS5
- HAUS8
- HDAC3
- HELLS
- HERPUD2
- HGC6.3
- HIF1A
- HINT3
- H2AC6
- H2AC17
- H2BC8
- H4C2
- H4C3
- H4C5
- H4C8
- H2BC21
- H3C13
- H2AC25
- HJURP
- ZNF875
- HLA-DOA
- HLA-DRA
- HLA-E
- HMG20B
- HMGB2
- HMGB3
- HMGCR
- HMMR
- HORMAD1
- HOXB5
- HP1BP3
- HPS4
- HRAS
- RIDA
- HSD17B11
- HSF2
- HSPA13
- HSPA1L
- HSPA8
- HSPB8
- LINC00339
- IDI2
- IDO1
- IFIT1
- IFNAR1
- IL10
- IL18BP
- ILF2
- PATJ
- INSIG2
- INSM1
- INSR
- INTS7
- IQGAP3
- ITGB3
- ITGB3BP
- ITPR1
- ITPR3
- IVNS1ABP
- JMJD1C
- KANK2
- KAT2B
- KATNA1
- KBTBD2
- KCTD2
- KCTD9
- POGLUT2
- KDELR2
- KDM4A
- KDM5B
- GSE1
- KIAA0485
- KIAA0586
- MTCL1
- ATOSA
- CIP2A
- SHTN1
- CEP44
- KIF11
- KIF14
- KIF20B
- KIF22
- KIF23
- KIF2C
- KIF5B
- KIFC1
- KIFC2
- KLF6
- KLF9
- KLHDC9
- KPNA2
- KPNB1
- KRAS
- LARP1
- LARP7
- LBR
- LENG8
- LIPH
- LMNA
- LMNB1
- LPP
- LRRFIP1
- LYAR
- LYRM7
- MAD2L1
- MAGT1
- MAN1A2
- MAP2K6
- MAP3K2
- MAPK13
- MASTL
- MATN2
- MBD4
- MCAM
- MCM4
- MCM5
- MCM6
- MCM7
- MCM8
- MDC1
- SAXO6
- MDM2
- MED31
- MEGF9
- MELK
- MEPCE
- MIS18BP1
- MITF
- MKI67
- CENPU
- MND1
- MNT
- MNX1
- MOGAT2
- MORF4L2
- MPG
- MRI1
- MRPL19
- MRPL46
- MRPS2
- MSH2
- MTPN
- MUC1
- MYCBP2
- MZF1
- MZT1
- NAB1
- NASP
- NBPF1
- NCAPD2
- NCAPD3
- NCAPH
- NCOA3
- NCS1
- NDC80
- NDE1
- NDUFA1
- NDUFB2
- NEAT1
- NECAB3
- NEIL3
- NEK2
- NFE2L2
- NFIC
- NIPBL
- NKTR
- NLRP2
- NNMT
- NOTCH1
- NPAT
- NR3C1
- NR5A2
- NSUN3
- NSUN5P2
- NT5DC1
- NUCKS1
- NUDCD2
- NUDT4
- NUF2
- NUP160
- NUP35
- NUP37
- NUP43
- NUP98
- NUSAP1
- ODF1
- OGT
- OIT3
- OLR1
- ORC1
- ORC3
- OSBPL6
- OSGIN2
- PAK1IP1
- PANK2
- PARD3
- PASK
- PBK
- PCDHGC3
- PCF11
- PCNA
- PDGFA
- PDXP
- JADE2
- PHIP
- PIBF1
- PIF1
- PKMYT1
- PKNOX1
- PLCXD1
- PLEKHM2
- PLIN3
- PLK1
- PLK2
- PMEL
- PMEPA1
- PNN
- POC1A
- POLA1
- POLD3
- POLK
- POM121
- PPP1R10
- PPP1R2
- PPP2CA
- PPP3CA
- PPP6R3
- PRC1
- PRIM1
- PRIM2
- PRKAR1A
- PRPS2
- PRPSAP1
- PRR11
- PRR16
- PRR5
- PSEN1
- PSMA7
- PSMD11
- PSMG3
- PTMS
- PTP4A1
- PTPN9
- PTTG1
- PWP1
- QRICH1
- RAB23
- RAB3A
- RAB42
- RAD18
- RAD21
- RAD51AP1
- RAD51C
- RAN
- RANGAP1
- RBBP8
- RBM8A
- RCAN1
- RCCD1
- RECQL4
- REEP1
- RERE
- RFC4
- RGS3
- RHEB
- RHOBTB3
- RHOT1
- RHPN1
- RMI1
- RNF126
- RNMT
- RNPC3
- RNPS1
- ROCK1
- RPA2
- RPL13A
- RPS25
- RRM1
- RRM2
- RRP1
- RSRC2
- RUNX1
- SAP30
- SAP30BP
- SDC1
- SEC62
- SELENON
- SERPINB3
- KMT5A
- SFPQ
- SGK1
- SGO2
- SH3GL2
- SHC1
- SHCBP1
- SKA3
- SLBP
- SLC22A3
- SLC25A36
- SLC34A1
- SLC38A2
- SLC39A10
- SLC44A2
- SLC4A1AP
- SMARCB1
- SMARCD1
- SMC4
- SMS
- SMTN
- SNUPN
- SP1
- SPAG5
- SPIN4
- SRD5A1
- SRF
- SRSF10
- SRSF3
- SRSF5
- SRSF7
- SS18
- SSR3
- DENND2B
- STAG3
- STAG3L1
- STAT1
- STAT5B
- SUCLG2
- KMT5B
- SV2B
- SYNCRIP
- TAB2
- TACC3
- TDRD6
- TFAP2A
- TFF3
- THRAP3
- TIMP1
- TIPIN
- TLE3
- TMEM132A
- TMEM138
- TMEM140
- KRT10-AS1
- TMPO
- TNPO2
- TNS4
- TOB2
- TOMM34
- TOMM70
- TOP1
- TOP2A
- TOP3A
- TOPBP1
- TPX2
- TRA2A
- TREX1
- TRIM45
- TRIP13
- TROAP
- TSC22D1
- TSG101
- TSKU
- TSN
- TTC14
- TTC31
- TTC38
- TTK
- TUBA1A
- TUBA3C
- TUBB2B
- TUBD1
- TULP4
- TXNDC9
- TXNRD1
- TYMS
- UACA
- UBE2C
- UBE2D3
- UBE2S
- UBE2T
- UBL3
- UBQLN2
- UBR7
- UBXN11
- UHRF1
- UNC5CL
- UNG
- UQCC1
- USP1
- USP21
- USP53
- USP6NL
- VANGL1
- VCAM1
- VCL
- VCP
- VEGFC
- VPS25
- VPS37C
- VPS72
- VTA1
- WDR18
- WDR62
- WDR90
- PYM1
- WIPF2
- WSB1
- YWHAH
- ZBTB7A
- ZC3HC1
- ZCCHC10
- ZMYM1
- ZMYM2
- ZMYND19
- ZNF217
- ZNF281
- ZNF367
- ZNF414
- ZNF451
- ZNF521
- ZNF587
- ZNF593
- ZNFX1
- ZNHIT2
- ZPBP
- ZRANB2
- ZSCAN5A
- ZWINT
